Organism: Aspergillus nidulans FGSC A4
Source: Gene Ontology annotations
Aspect: molecular function
Evidence codes: IEA electronic annotation

Genes annotated directly (1):
- jhd1: enables, IEA

GO term: histone H3K36me/H3K36me2 demethylase activity
Catalysis of the removal of a methyl group from a di- or a monomethyl-lysine residue at position 36 of the histone H3 protein. This is a dioxygenase reaction that is dependent on Fe(II) and 2-oxoglutarate.
Identifier: GO:0140680
Synonyms: histone H3-di/monomethyl-lysine-36 demethylase activity
Parent terms: is a histone H3K36 demethylase activity
